striated muscle dense body
Caenorhabditis elegans, Gene Ontology annotations

A vinculin-containing myofibril attachment structure of striated muscle that connects sarcomeres to the extracellular matrix. In nematode body wall muscle, the dense body performs the dual role of Z-disk and costamere.

Identifier: GO:0055120
Parent terms: is a cellular anatomical structure; part of contractile muscle fiber
Aspect: cellular component
Evidence codes: HDA high-throughput direct assay; IBA biological aspect of ancestor; IDA direct assay; IEA electronic annotation

Genes annotated directly (93):
- atn-1 (Alpha-actinin, sarcomeric): located in, IDA (part of body wall muscle cell) PMID:18984629; IDA PMID:23283987; IDA PMID:2413045
- Y45G5AM.6 (Activin_recp domain-containing protein;Protein sleepless): located in, HDA (part of body wall muscle cell) PMID:21611156
- T03G6.3 (Ectonucleotide pyrophosphatase/phosphodiesterase family member 6): located in, IDA PMID:20226563
- tmie-1 (Transmembrane inner ear): located in, HDA (part of body wall muscle cell) PMID:21611156
- unc-95 (LIM domain-containing protein unc-95): located in, IDA PMID:15210732; IDA PMID:27009202; IEA
- rml-1 (UTP--glucose-1-phosphate uridylyltransferase): located in, HDA (part of body wall muscle cell) PMID:21611156
- pat-3 (Integrin beta pat-3): located in, IDA (part of body muscle cell; part of engulfing cell) PMID:22615577; IDA PMID:23283987; IDA (part of body wall muscle cell) PMID:25692704; IDA PMID:7744961
- F22B5.10 (Calcium load-activated calcium channel homolog): located in, HDA (part of body wall muscle cell) PMID:21611156
- C04G6.4 (Protein TIC): located in, HDA (part of body wall muscle cell) PMID:21611156
- C46G7.2 (uncharacterized protein): located in, IDA PMID:20226563
- alp-1 (LIM zinc-binding domain-containing protein;PDZ and LIM domain protein Zasp): located in, IDA PMID:19261811
- dyc-1 (Dystrophin-like protein 1): located in, IDA PMID:18094057
- har-1 (Hemiasterlin resistant protein 1): located in, HDA (part of body wall muscle cell) PMID:21611156
- M79.2 (Phospholipid/glycerol acyltransferase domain-containing protein): located in, HDA (part of body wall muscle cell) PMID:21611156
- bkip-1 (BK channel Interacting Protein): located in, IDA PMID:21148004
- uig-1 (PH domain-containing protein;Protein vav): located in, IDA PMID:16055082
- frg-1 (Protein FRG1 homolog): located in, IDA PMID:20215405
- arx-5 (putative actin-related protein 2/3 complex subunit 3): located in, HDA (part of body wall muscle cell) PMID:21611156
- F15G9.1 (Suppressor protein SRP40): located in, HDA (part of body wall muscle cell) PMID:21611156
- pxl-1 (Paxillin homolog 1): located in, IDA PMID:21633109; IEA
- C47B2.2 (Phosphoribosyltransferase domain-containing protein): located in, HDA (part of body wall muscle cell) PMID:21611156
- famh-136 (FAM161 homolog famh-136): located in, HDA (part of body wall muscle cell) PMID:21611156
- D2063.1 (alcohol dehydrogenase): located in, HDA (part of body wall muscle cell) PMID:21611156
- deb-1 (Vinculin): located in, IDA PMID:18094057; IDA PMID:23283987; IDA PMID:2498337
- F25H2.12 (Methyltransferase domain-containing protein): located in, HDA (part of body wall muscle cell) PMID:21611156
- glrx-3 (Glutaredoxin 3): located in, HDA (part of body wall muscle cell) PMID:21611156
- smg-8 (Nonsense-mediated mRNA decay factor SMG8): located in, HDA (part of body wall muscle cell) PMID:21611156
- ufc-1 (Ubiquitin-fold modifier-conjugating enzyme 1): located in, HDA (part of body wall muscle cell) PMID:21611156
- hsp-12.1 (SHSP domain-containing protein): located in, HDA (part of body wall muscle cell) PMID:21611156
- unc-97 (LIM domain-containing protein unc-97): located in, IDA (part of body wall) PMID:17662976; IDA PMID:9885243
- F22F7.7 (Gamma-glutamylcyclotransferase;glutathione-specific gamma-glutamylcyclotransferase): located in, HDA (part of body wall muscle cell) PMID:21611156
- ttll-12 (Tubulin--tyrosine ligase-like protein 12): located in, HDA (part of body wall muscle cell) PMID:21611156
- Y57G11C.3 (Putative 6-phosphogluconolactonase): located in, HDA (part of body wall muscle cell) PMID:21611156
- arrd-15 (Arrestin C-terminal-like domain-containing protein;Arrestin domain-containing protein 15): located in, HDA (part of body wall muscle cell) PMID:21611156
- mlp-1 (Cysteine-rich protein 1): located in, HDA (part of body wall muscle cell) PMID:21611156
- hip-1 (STI1 domain-containing protein): located in, HDA (part of body wall muscle cell) PMID:21611156
- pfd-2 (Prefoldin subunit 2): located in, HDA (part of body wall muscle cell) PMID:21611156
- madd-2 (E3 ubiquitin-protein ligase TRIM9): located in, IDA PMID:20627078
- exl-1 (Chloride intracellular channel exl-1): located in, IDA PMID:16737711
- phaf-1 (PHAF1 protein T01G9.2): located in, HDA (part of body wall muscle cell) PMID:21611156
- unc-70 (Spectrin beta chain): located in, IDA (part of body wall muscle cell) PMID:10811831
- rnf-5 (E3 ubiquitin ligase rnf-5;RING finger protein 5;RING-type E3 ubiquitin transferase): located in, IDA PMID:15210732
- upb-1 (Beta-ureidopropionase): located in, IDA PMID:20840592
- allo-1 (Allophagy receptor allo-1): located in, HDA (part of body wall muscle cell) PMID:21611156
- pck-1 (Phosphoenolpyruvate carboxykinase): located in, HDA (part of body wall muscle cell) PMID:21611156
- inso-1 (BTB domain-containing protein): located in, HDA (part of body wall muscle cell) PMID:21611156
- tln-1 (FERM domain-containing protein;I/LWEQ domain-containing protein;Talin central domain-containing protein): located in, IDA PMID:8856663
- F26A3.4 (Protein-tyrosine-phosphatase): located in, HDA (part of body wall muscle cell) PMID:21611156
- hgo-1 (Homogentisate 1,2-dioxygenase): located in, HDA (part of body wall muscle cell) PMID:21611156
- eva-1 (Protein eva-1;SUEL-type lectin domain-containing protein): located in, HDA (part of body wall muscle cell) PMID:21611156
- zig-12 (Ig-like domain-containing protein): located in, HDA (part of body wall muscle cell) PMID:21611156
- gsnl-1 (Gelsolin-like protein 1): located in, HDA (part of body wall muscle cell) PMID:21611156
- set-18 (Histone-lysine N-methyltransferase set-18): located in, HDA (part of body wall muscle cell) PMID:21611156
- D1007.4 (AD domain-containing protein): located in, HDA (part of body wall muscle cell) PMID:21611156
- bre-1 (GDP-mannose 4,6 dehydratase 1): located in, HDA (part of body wall muscle cell) PMID:21611156
- gldi-9 (Actin interacting protein 3-like C-terminal domain-containing protein): located in, HDA (part of body wall muscle cell) PMID:21611156
- hsp-25 (SHSP domain-containing protein): located in, IDA PMID:10734099
- ndrr-1 (Protein NDRG3): located in, HDA (part of body wall muscle cell) PMID:21611156
- sup-9 (Two pore potassium channel protein sup-9): located in, IDA PMID:14534247
- pyk-2 (Pyruvate kinase): located in, HDA (part of body wall muscle cell) PMID:21611156
- anmt-1 (Nicotinamide N-methyltransferase): located in, HDA (part of body wall muscle cell) PMID:21611156
- cysl-1 (Cysteine synthase 1): located in, HDA (part of body wall muscle cell) PMID:21611156
- gyg-1 (Glycogenin-1): located in, HDA (part of body wall muscle cell) PMID:21611156
- W03F9.1 (ZPR1 jelly-roll domain-containing protein;Zinc finger protein ZPR1 homolog): located in, HDA (part of body wall muscle cell) PMID:21611156
- pat-6 (Paralyzed arrest at two-fold protein 6): located in, IDA PMID:12781130; IDA (part of body wall) PMID:17662976; IDA PMID:23283987
- ctn-1 (Alpha-catulin): located in, IDA PMID:20700105
- cutc-1 (Copper homeostasis protein cutC homolog): located in, HDA (part of body wall muscle cell) PMID:21611156
- cnb-1 (EF-hand domain-containing protein;Protein phosphatase 2B regulatory subunit cnb-1): located in, HDA (part of body wall muscle cell) PMID:21611156
- unc-112 (Protein unc-112): located in, IDA PMID:10893272; IDA PMID:22761445
- sgca-1 (CADG domain-containing protein;Dystroglycan-type cadherin-like domain-containing protein): located in, IDA PMID:20019812
- cpna-1 (Copine family protein 1): located in, IDA PMID:23283987
- spon-1 (Spondin-1): located in, IDA PMID:18614580
- tns-1 (Tensin homolog): located in, HDA (part of body wall muscle cell) PMID:21611156
- dys-1 (Dystrophin;Dystrophin-1): located in, IDA PMID:9933302
- sup-10 (Putative potassium channel regulatory protein sup-10): located in, IDA PMID:14534247
- F25H2.4 (MPN domain-containing protein): located in, HDA (part of body wall muscle cell) PMID:21611156
- pfn-3 (Profilin-3): located in, IDA PMID:16317718
- Y43F8B.2 (GSKIP domain-containing protein): located in, HDA (part of body wall muscle cell) PMID:21611156
- slo-1 (BK channel;Calcium-activated potassium channel slo-1): located in, IDA PMID:16527307
- rsbp-1 (Abi_C domain-containing protein): located in, HDA (part of body wall muscle cell) PMID:21611156
- mom-4 (Mitogen-activated protein kinase kinase kinase mom-4): located in, HDA (part of body wall muscle cell) PMID:21611156
- W03C9.2 (uncharacterized protein): located in, HDA (part of body wall muscle cell) PMID:21611156
- unc-52 (Basement membrane proteoglycan;Basement membrane-specific heparan sulfate proteoglycan core protein;Ig-like domain-containing protein): located in, IDA PMID:17326220
- gei-15 (GEX Interacting protein): located in, HDA (part of body wall muscle cell) PMID:21611156
- F42H10.3 (LIM and SH3 domain protein F42H10.3): located in, HDA (part of body wall muscle cell) PMID:21611156
- pat-4 (Integrin-linked protein kinase homolog pat-4): located in, IDA PMID:12015115; IDA (part of body wall) PMID:17662976; IDA PMID:23283987
- zyx-1 (Zyxin): located in, IDA PMID:18094057
- F42C5.9 (PH domain-containing protein): located in, HDA (part of body wall muscle cell) PMID:21611156
- unc-23 (BAG domain-containing protein): located in, IDA (part of body wall muscle cell) PMID:25053410; IDA (part of body wall muscle cell) PMID:26435886
- ltd-1 (Lim and transglutaminase domain protein ltd-1): located in, HDA (part of body wall muscle cell) PMID:21611156
- unc-93 (Putative potassium channel regulatory protein unc-93): is active in, IBA | located in, IDA PMID:14534247
- aldo-1 (Fructose-bisphosphate aldolase 1): located in, HDA (part of body wall muscle cell) PMID:21611156
- pat-2 (Integrin alpha pat-2): located in, IDA (part of body muscle cell; part of engulfing cell) PMID:22615577
